# GW778894X

Organism: Homo sapiens
Source: Probes & Drugs

Targets (40):
- CSNK1E (casein kinase 1 epsilon): inhibitor; biochemical pActivity 6.5
- CDK1 (cyclin dependent kinase 1): inhibitor; biochemical pActivity 5.91
- GSK3B (glycogen synthase kinase 3 beta): inhibitor; biochemical pActivity 7.67
- CDK13 (cyclin dependent kinase 13): inhibitor; biochemical pActivity 5.93
- CDKL5 (cyclin dependent kinase like 5): inhibitor; biochemical pActivity 8.17
- CAMK1G (calcium/calmodulin dependent protein kinase IG): inhibitor; biochemical pActivity 8.78
- RIOK2 (RIO kinase 2): inhibitor; biochemical pActivity 7.12
- CSNK1A1 (casein kinase 1 alpha 1): inhibitor; biochemical pActivity 6.14
- CDK16 (cyclin dependent kinase 16): inhibitor; biochemical pActivity 7.89
- CDK2 (cyclin dependent kinase 2): inhibitor; biochemical pActivity 6.71
- DYRK1A (dual specificity tyrosine phosphorylation regulated kinase 1A): inhibitor; biochemical pActivity 7.44
- CSNK1D (casein kinase 1 delta): inhibitor; biochemical pActivity 6.7
- CDK10 (cyclin dependent kinase 10): inhibitor; biochemical pActivity 6.39
- CDK5 (cyclin dependent kinase 5): inhibitor; biochemical pActivity 6.17
- CDK7 (cyclin dependent kinase 7): inhibitor; biochemical pActivity 6.43
- CDK12 (cyclin dependent kinase 12): inhibitor; biochemical pActivity 6.27
- CSNK2A2 (casein kinase 2 alpha 2): inhibitor; biochemical pActivity 6.22
- ERCC2 (ERCC excision repair 2, TFIIH core complex helicase subunit): inhibitor; biochemical pActivity 6.11
- NUAK1 (NUAK family kinase 1): inhibitor; biochemical pActivity 6.1
- CSNK2A3 (casein kinase 2 alpha 3): inhibitor; biochemical pActivity 6.22
- ADCK1 (aarF domain containing kinase 1): inhibitor; biochemical pActivity 5.69
- CDK9 (cyclin dependent kinase 9): inhibitor; biochemical pActivity 8.43
- PIP4K2C (phosphatidylinositol-5-phosphate 4-kinase type 2 gamma): inhibitor; biochemical pActivity 6.95
- MAPK3 (mitogen-activated protein kinase 3): inhibitor; biochemical pActivity 6.01
- FLT3 (fms related receptor tyrosine kinase 3): inhibitor; biochemical pActivity 6.86
- CDC7 (cell division cycle 7): inhibitor; biochemical pActivity 5.91
- CLK4 (CDC like kinase 4): inhibitor; biochemical pActivity 9.44
- IRAK1 (interleukin 1 receptor associated kinase 1): inhibitor; biochemical pActivity 6.05
- TGFBR2 (transforming growth factor beta receptor 2): inhibitor; biochemical pActivity 7.45
- CSNK2A1 (casein kinase 2 alpha 1): inhibitor; biochemical pActivity 6.22
- ACAD11 (acyl-CoA dehydrogenase family member 11): inhibitor; biochemical pActivity 6.64
- CDK17 (cyclin dependent kinase 17): inhibitor; biochemical pActivity 7.35
- CDK4 (cyclin dependent kinase 4): inhibitor; biochemical pActivity 5.74
- PRKCA (protein kinase C alpha): inhibitor; biochemical pActivity 5.93
- NLK (nemo like kinase): inhibitor; biochemical pActivity 5.81
- CDK6 (cyclin dependent kinase 6): inhibitor; biochemical pActivity 5.7
- CLK1 (CDC like kinase 1): inhibitor; biochemical pActivity 8.41
- MAPK8 (mitogen-activated protein kinase 8): inhibitor; biochemical pActivity 5.87
- GSK3A (glycogen synthase kinase 3 alpha): inhibitor; biochemical pActivity 7.55
- PIK3C3 (phosphatidylinositol 3-kinase catalytic subunit type 3): inhibitor; biochemical pActivity 6.0
